Organism: Candida albicans SC5314
Source: Gene Ontology annotations
Aspect: biological process
Evidence codes: IBA biological aspect of ancestor; IEA electronic annotation; IMP mutant phenotype

Genes annotated directly (4):
- RAD1 (ssDNA endodeoxyribonuclease): acts upstream of or within, IMP PMID:37080389
- RAD16: acts upstream of or within, IEA | involved in, IBA
- RAD2 (ssDNA endodeoxyribonuclease): acts upstream of or within, IMP PMID:37080389
- RAD7 (UV-damaged DNA-binding protein): acts upstream of or within, IEA | involved in, IBA

Genes annotated directly: acts upstream of or within, IEA (4):
- RAD14 (Rad14p)
- OGG1 (8-oxoguanine glycosylase)
- RAD23 (Rad23p)
- CAALFM_C200350WA (DNA helicase)

Genes annotated directly: involved in, IBA (11):
CAALFM_C600640CA, CAALFM_C403680CA, MEC3, CAALFM_CR05560WA, RFA2, AMN1, RAD4, CAALFM_C201490CA, RFA1, NTG1, CAALFM_C114050CA

Further genes annotated to more specific terms (10):
- CAALFM_C102390WA
- CAALFM_C107280CA (TFIIH complex subunit)
- CAALFM_C207200WA (DNA-directed RNA polymerase II core subunit)
- CAALFM_C302770CA (uncharacterized protein)
- CAALFM_CR07910CA (DNA-dependent ATPase)
- CAALFM_CR10000CA (uncharacterized protein)
- LIG4 (DNA ligase (ATP))
- POL2 (DNA polymerase epsilon catalytic subunit)
- POL3 (DNA-directed DNA polymerase delta)
- POL32 (DNA polymerase delta subunit)

GO term: nucleotide-excision repair
A DNA repair process in which a small region of the strand surrounding the damage is removed from the DNA helix as an oligonucleotide. The small gap left in the DNA helix is filled in by the sequential action of DNA polymerase and DNA ligase. Nucleotide excision repair recognizes a wide range of substrates, including damage caused by UV irradiation (pyrimidine dimers and 6-4 photoproducts) and chemicals (intrastrand cross-links and bulky adducts).
Identifier: GO:0006289
Synonyms: NER; pyrimidine-dimer repair, DNA damage excision
Parent terms: is a DNA repair
Child terms with annotated genes: nucleotide-excision repair, DNA damage recognition (1); pyrimidine dimer repair by nucleotide-excision repair (1); transcription-coupled nucleotide-excision repair (4); nucleotide-excision repair, preincision complex assembly (1); nucleotide-excision repair, DNA gap filling (4); global genome nucleotide-excision repair (1); nucleotide-excision repair involved in interstrand cross-link repair (5)
